# 3-methylglutaconic aciduria with deafness, encephalopathy, and Leigh-like syndrome

Organism: Xenopus tropicalis
Source: Alliance of Genome Resources disease annotations
Evidence codes: IEA electronic annotation

A 3-methylglutaconic aciduria that has material basis in homozygous or compound heterozygous mutation in the SERAC1 gene on chromosome 6q25.3.

Associated genes (1):
- serac1 (serine active site containing 1): implicated via orthology, IEA based on SERAC1 (Hsa), Serac1 (Mmu)

Identifier: DOID:0110001
Synonyms: 3-methylglutaconic aciduria type 6; 3-methylglutaconic aciduria type VI; MEGDEL; MEGDEL syndrome; MGCA6; SERAC1-RELATED DISORDER
Parent terms: is a autosomal recessive disease; is a 3-methylglutaconic aciduria; is a syndrome; is a Leigh disease; is a Deafness
